Organism: Escherichia coli K-12 MG1655
Source: iModulonDB, dataset precise278
Method: independent component analysis of an RNA expression compendium
Expression variance explained: 0.04%

Member genes:
- hyi (b0508): hydroxypyruvate isomerase [Carbohydrate transport and metabolism]
- asr (b1597): acid shock protein
- rlmA (b1822): 23S rRNA m(1)G745 methyltransferase [Translation, ribosomal structure and biogenesis]
- cspC (b1823): stress protein, member of the CspA family [Transcription]
- yobF (b1824): DUF2527 domain-containing protein YobF [Function unknown]
- yebO (b1825): uncharacterized protein YebO [Function unknown]
- mgrB (b1826): PhoQ kinase inhibitor [Function unknown]
- kdgR (b1827): DNA-binding transcriptional repressor KdgR [Transcription]
- htpX (b1829): zinc dependent endoprotease [Post-translational modification, protein turnover,and chaperones]
- prc (b1830): tail-specific protease [Cell wall/membrane/envelope biogenesis]
- proQ (b1831): RNA chaperone ProQ [Signal transduction mechanisms]
- msrC (b1832): free methionine-(R)-sulfoxide reductase [Signal transduction mechanisms]
- yebS (b1833): intermembrane transport protein YebS [Function unknown]
- yebT (b1834): intermembrane transport protein YebT [Secondary metabolites biosynthesis, transport, and catabolism]
- rsmF (b1835): 16S rRNA m(5)C1407 methyltransferase [Translation, ribosomal structure and biogenesis]
- yebV (b1836): protein YebV [Function unknown]
- yebW (b1837): protein YebW [Function unknown]
- pphA (b1838): phosphoprotein phosphatase 1 [Signal transduction mechanisms]
- yebY (b1839): DUF2511 domain-containing protein YebY [Function unknown]
- yebZ (b1840): putative inner membrane protein [Inorganic ion transport and metabolism]
- yobA (b1841): CopC domain-containing protein [Function unknown]
- holE (b1842): DNA polymerase III subunit theta [Replication, recombination and repair]
- yobB (b1843): putative carbon-nitrogen hydrolase family protein YobB [Function unknown]
- exoX (b1844): exonuclease X [Replication, recombination and repair]
- ptrB (b1845): oligopeptidase B [Amino acid transport and metabolism]
- yebE (b1846): conserved inner membrane protein YebE [Function unknown]
- yebF (b1847): secreted protein YebF [Function unknown]
- yebG (b1848): DNA damage-inducible protein YebG [Function unknown]
- purT (b1849): phosphoribosylglycinamide formyltransferase 2 [Nucleotide transport and metabolism]
- eda (b1850): KHG/KDPG aldolase [Carbohydrate transport and metabolism]
- edd (b1851): phosphogluconate dehydratase [Amino acid transport and metabolism]
- zwf (b1852): NADP(+)-dependent glucose-6-phosphate dehydrogenase [Nucleotide transport and metabolism]
- yebK (b1853): DNA-binding transcriptional repressor YebK [Transcription]
- pykA (b1854): pyruvate kinase II [Nucleotide transport and metabolism]
- lpxM (b1855): myristoyl-acyl carrier protein-dependent acyltransferase [Cell wall/membrane/envelope biogenesis]
- mepM (b1856): peptidoglycan DD-endopeptidase MepM [Cell wall/membrane/envelope biogenesis]
- kduD (b2842): putative 2-keto-3-deoxy-D-gluconate dehydrogenase [Lipid transport and metabolism]
- kduI (b2843): 5-dehydro-4-deoxy-D-glucuronate isomerase [Carbohydrate transport and metabolism]
- kdgK (b3526): 2-dehydro-3-deoxygluconokinase [Carbohydrate transport and metabolism]
- kdgT (b3909): 2-dehydro-3-deoxy-D-gluconate:H(+) symporter [Intracellular trafficking, secretion, and vesicular transport]
- yobH (b4536): protein YobH [Function unknown]

iModulon: deletion-1 iModulon
Function: Large deletion of 39 genes during evolution
Category: Genomic Alterations
